# DNA ligase III-XRCC1 complex (GO:0070421)

Organism: Homo sapiens
Source: miEAA, GO Annotations indirect mature

microRNAs (2):
- hsa-miR-149-5p
- hsa-miR-30a-5p
